Organism: Mus musculus
Source: Rat Genome Database disease ontology annotations (part 3 of 4)
Evidence codes: EXP inferred from experiment; IAGP association of genotype and phenotype; IDA direct assay; IEP expression pattern; IGI genetic interaction; IMP mutant phenotype; ISO sequence orthology

Genes annotated directly, continued:
- Pitpnm3: ISO from CTD PMID:28284560
- Pitx1: ISO from CTD PMID:28284560
- Pkd1l1: ISO from ClinVar PMID:25741868
- Pkhd1: ISO from ClinVar PMID:16876319
- Pkm: ISO from CTD PMID:19363144
- Pkmyt1: ISO from ClinVar; ISO from CTD PMID:28284560
- Pkp1: ISO from CTD PMID:21472284
- Plac8 (placenta-specific 8): ISO from CTD PMID:28284560
- Plcg1: ameliorates, ISO PMID:30623526
- Plcg2: ISO from ClinVar PMID:25741868
- Plec: ISO from ClinVar PMID:25741868
- Plg: ISO from ClinVar PMID:25741868
- Plk1: ISO from CTD PMID:28284560
- Plk4: ISO from ClinVar; ISO PMID:21324136 | sexual dimorphism, IMP PMID:21324136
- Plod3: ISO from ClinVar; ISO PMID:29059470 | treatment, IMP PMID:29059470
- Plvap (plasmalemma vesicle associated protein): ISO from CTD PMID:28284560
- Plxdc1 (plexin domain containing 1): ISO from CTD PMID:28284560
- Plxnb1: ISO from ClinVar PMID:25741868
- Pml: ameliorates, IEP PMID:26118777 | disease progression, ISO PMID:11511788 | exacerbates, IMP PMID:31144474
- Pnkp: ISO from ClinVar PMID:20118933
- Pnpla3: ISO from ClinVar; ISO PMID:21319195
- Pnpt1: ISO from ClinVar; ISO from CTD PMID:21472284
- Pole: ISO from ClinVar PMID:25741868
- Polg (polymerase (DNA directed), gamma): susceptibility, IAGP PMID:28457473
- Polr3a: ISO from ClinVar PMID:25741868
- Pon1: ISO from ClinVar | disease progression, ISO PMID:35693827
- Pot1a: ISO from ClinVar PMID:25741868 | disease progression, ISO PMID:23907815
- Ppara: susceptibility, IAGP PMID:19119483
- Pparg: ISO from CTD PMID:16374840 | severity, ISO PMID:27451128
- Ppat: ISO PMID:6327016
- Ppp1r1a: ISO from CTD PMID:15010824
- Ppp1r9a: onset, ISO PMID:20935162
- Ppp1r9b (protein phosphatase 1, regulatory subunit 9B): ISO from ClinVar | severity, ISO PMID:23591196
- Ppp4r3c1: ISO from CTD PMID:28284560
- Pqbp1: ISO from ClinVar PMID:25741868
- Prc1: ISO from CTD PMID:28284560
- Prdm1: ISO from ClinVar PMID:27993330 | disease progression, ISO PMID:31100710; ISO PMID:31376415
- Prdm5: ISO from ClinVar PMID:25741868
- Prdx1: ISO from ClinVar; ISO from CTD PMID:27517622
- Prdx2: ISO from CTD PMID:21472284
- Prdx6: ISO from ClinVar; ISO from CTD PMID:21472284
- Prex2: ISO PMID:28000796; ISO PMID:31776854 | exacerbates, ISO PMID:25151370; ISO PMID:28205209
- Prkdc: ISO from ClinVar PMID:25741868
- Prkn: ISO from ClinVar PMID:25741868 | severity, IEP PMID:28862485
- Prl: onset, ISO PMID:22392353
- Prom1 (prominin 1): IEP PMID:26569409; ISO from ClinVar
- Psmb8: ISO from ClinVar PMID:24033266
- Ptch1: disease progression, ISO PMID:22911366 | severity, ISO PMID:18538319
- Pten: IAGP from MouseDO; IMP PMID:29303510; ISO from ClinVar PMID:16014636; 2 more | exacerbates, ISO PMID:12115563; ISO PMID:12673720 | severity, ISO PMID:29303510 | treatment, ISO PMID:31801250
- Ptgs1: ISO from ClinVar PMID:25741868
- Ptgs2: ISO from CTD PMID:11872629; ISO PMID:18373278; ISO PMID:24759835 | severity, ISO PMID:15800977 | susceptibility, ISO PMID:24720952 | treatment, ISO PMID:25999787
- Pth1r: ISO from CTD PMID:28284560
- Ptk2: ISO from ClinVar; ISO from CTD PMID:14578863; ISO PMID:17203219
- Ptpn13: ISO from ClinVar PMID:25741868 | disease progression, ISO PMID:26801674 | susceptibility, ISO PMID:16489062
- Ptprc: ISO from ClinVar PMID:25741868
- Ptpro (protein tyrosine phosphatase receptor type O): ISO from ClinVar PMID:25741868
- Pttg1: ISO from ClinVar; ISO from CTD PMID:28284560
- Pycard: ISO from CTD PMID:17471463
- Pygl: ISO from CTD PMID:2885971
- Pygm: ISO from ClinVar PMID:25741868
- Pyroxd1: ISO from ClinVar PMID:25741868
- Rab3gap2: ISO from ClinVar PMID:25741868
- Rac1: ISO from ClinVar; ISO from CTD PMID:18506888 | exacerbates, ISO PMID:20522449; ISO PMID:33482578
- Racgap1: ISO from ClinVar PMID:25741868; ISO from CTD PMID:28284560
- Rad21: ISO from ClinVar | exacerbates, ISO PMID:32596342 | susceptibility, ISO PMID:30698808 | treatment, ISO PMID:33251678
- Rad50 (RAD50 double strand break repair protein): ISO from ClinVar PMID:16385572
- Rad52: onset, ISO PMID:31719794 | susceptibility, ISO PMID:24729511
- Rad54l: ISO from ClinVar; ISO from CTD PMID:28284560
- Rara: ISO from CTD PMID:18026104
- Rb1: ISO from ClinVar PMID:10882758; ISO from CTD PMID:12029619 | treatment, ISO PMID:33841550
- Rbm10: disease progression, ISO PMID:32572914
- Rbmy (RNA binding motif protein, Y chromosome): EXP from CTD PMID:22073224
- Rcan1: ISO from CTD PMID:28284560
- Recql: ISO PMID:18422747 | disease progression, ISO PMID:18422747
- Reg3b: ISO PMID:10550309
- Ret: severity, ISO PMID:28350084
- Rgn: ISO from ClinVar; ISO PMID:21683810
- Rheb: ISO from ClinVar PMID:25741868
- Rictor: IMP PMID:29303510; ISO from ClinVar | severity, ISO PMID:25371154
- Rigi: ISO from ClinVar PMID:25741868
- Rit1: ameliorates, ISO PMID:31247273
- Rnaseh2c: ISO from ClinVar PMID:25500883
- Rnd3: ISO from CTD PMID:28284560
- Rnf157: ISO from ClinVar; ISO from CTD PMID:28284560
- Rnf43: exacerbates, ISO PMID:23136185
- Rnf6: disease progression, ISO PMID:30496760
- Robo1 (roundabout guidance receptor 1): ISO from ClinVar; ISO from CTD PMID:28284560
- Rpgr: ISO from ClinVar PMID:28492532
- Rps6: ISO from CTD PMID:21147110
- Rps6ka3: ISO from ClinVar; ISO from CTD PMID:22561517
- Rrm1: ISO from ClinVar; ISO from CTD PMID:18230555
- Rrm2: ISO from CTD PMID:18230555
- Rspo3: ISO from ClinVar; ISO from CTD PMID:28284560
- Rtp3: ISO from CTD PMID:17693185
- Runx1: ISO PMID:17094378
- Runx3: ISO PMID:17094378; ISO from CTD PMID:28458013
- Ryr2 (ryanodine receptor 2, cardiac): ISO from ClinVar PMID:24033266
- Ryr3 (ryanodine receptor 3): ISO from ClinVar PMID:25741868 | disease progression, ISO PMID:26309413
- S100a9: disease progression, ISO PMID:35693827
- Sack1d: ISO from CTD PMID:28284560
- Samd11: ISO from ClinVar PMID:25741868
- Sardh: ISO from ClinVar | severity, ISO PMID:30901224
- Sbds: ISO from ClinVar PMID:12496757
- Scap: ISO from CTD PMID:14563831
- Scd2 (stearoyl-Coenzyme A desaturase 2): ISO from CTD PMID:21147110
- Sec23b: ISO from ClinVar PMID:25741868
- Sec24d: ISO from ClinVar PMID:25741868
- Sema3c: ISO from ClinVar PMID:25741868
- Serac1: ISO from ClinVar PMID:25741868
- Serpina4-ps1: ISO from CTD PMID:19709125
- Serpina7: ISO from ClinVar PMID:28492532
- Serpinb5: disease progression, ISO PMID:26296971
- Serpinf1: ISO PMID:27748324
- Sf3b1: IEP PMID:29954402; ISO from ClinVar; ISO PMID:29954402 | disease progression, ISO PMID:33038489 | treatment, ISO PMID:33038489
- Sf3b4: ISO PMID:29059470; ISO PMID:30391496 | severity, ISO PMID:30391496 | treatment, IMP PMID:29059470
- Sfn (stratifin): ISO from CTD PMID:21472284
- Sfrp1: ISO from CTD PMID:28284560
- Sh3gl1: ISO from CTD PMID:33838155
- Sh3pxd2b: ISO from ClinVar PMID:25741868
- Shc1: ISO from ClinVar; ISO PMID:15375560
- Shh: ISO from CTD PMID:26189965
- Sik2: ISO from ClinVar; ISO from CTD PMID:34491613
- Six1: severity, ISO PMID:17008870
- Ska1: ISO from CTD PMID:28284560
- Ska3: ISO from CTD PMID:28284560
- Skic2: ISO from ClinVar PMID:17576681
- Skp2: ISO from CTD PMID:12717389; ISO PMID:19533683
- Slc17a5: ISO from ClinVar PMID:25741868
- Slc22a1: ISO from CTD PMID:28284560
- Slc25a19: ISO from ClinVar PMID:25741868
- Slc25a22: ISO from ClinVar PMID:28492532
- Slc25a29: ISO from ClinVar PMID:25741868
- Slc25a47: ISO from CTD PMID:28284560
- Slc26a3: ISO from ClinVar PMID:28492532
- Slc26a6: ISO from ClinVar; ISO from CTD PMID:28284560
- Slc27a5: ISO from ClinVar PMID:28492532
- Slc2a1: ISO from CTD PMID:8364915
- Slc2a2: ISO from CTD PMID:8364915
- Slc35d1: ISO from ClinVar PMID:25741868
- Slc38a1: ameliorates, ISO PMID:26389641 | disease progression, ISO PMID:26389641
- Slc39a7: ISO from ClinVar PMID:25741868
- Slc5a5: ISO from CTD PMID:15347726
- Slc7a5: ISO PMID:7532544 | ameliorates, ISO PMID:26389641 | disease progression, ISO PMID:23696029; ISO PMID:26389641
- Slco1b2: ISO from ClinVar | disease progression, ISO PMID:21626360 | exacerbates, ISO PMID:32534581
- Slit2: ISO from CTD PMID:19100240
- Smad2 (SMAD family member 2): ISO PMID:18971187
- Smad4: ISO PMID:18971187; ISO PMID:22799322; ISO PMID:29924446 | disease progression, ISO PMID:23922662
- Smad7: ISO PMID:25602745
- Smad9: ISO from ClinVar PMID:25741868
- Smarca4: ISO from ClinVar; ISO PMID:24556940
- Smarcad1: ISO from ClinVar PMID:25741868
- Smarcal1: ISO from ClinVar PMID:25741868
- Smarcb1: disease progression, ISO PMID:27111394
- Smarcc1: ISO from ClinVar | ameliorates, ISO PMID:32514535
- Smc3: exacerbates, ISO PMID:29996118
- Smg9: severity, ISO PMID:34456727
- Smo: disease progression, ISO PMID:25944162
- Snai1 (snail family zinc finger 1): ISO from CTD PMID:35841383
- Snrpe (small nuclear ribonucleoprotein E): ISO from ClinVar; ISO PMID:21688285
- Snw1: ISO from ClinVar | severity, ISO PMID:23696020
- Snx14: ISO from ClinVar PMID:28492532
- Snx27: ISO from ClinVar; ISO from CTD PMID:36029209
- Soat1: ISO from ClinVar | exacerbates, ISO PMID:30814741
- Soat2: ISO PMID:16274362
- Socs1: ISO PMID:14614012; ISO PMID:15235874; ISO PMID:18843197 | treatment, ISO PMID:22318090
- Socs2: ISO from CTD PMID:28284560
- Socs3: ISO from CTD PMID:16831601
- Sod1: ISO from CTD PMID:33010264
- Sod2: ISO from ClinVar; ISO PMID:15869407; ISO from CTD PMID:16767786; 1 more | disease progression, ISO PMID:27221200 | susceptibility, ISO PMID:19731237
- Sord: ISO from ClinVar PMID:25741868
- Sos1: ISO from ClinVar PMID:16199547
- Sos2: ISO from ClinVar PMID:25741868
- Sox30: disease progression, ISO PMID:30312695 | exacerbates, ISO PMID:30312695
- Sp110: ISO from ClinVar PMID:25741868
- Spag9 (sperm associated antigen 9): ISO PMID:29344208
- Spc25 (SPC25, NDC80 kinetochore complex component, homolog (S. cerevisiae)): ISO from CTD PMID:28284560
- Spg11: ISO from ClinVar PMID:19466474
- Spink1 (serine peptidase inhibitor, Kazal type 1): ISO from ClinVar PMID:10691414
- Spock1: ISO from ClinVar | ameliorates, ISO PMID:30710422
- Spop: exacerbates, ISO PMID:26156804; ISO PMID:33209975
- Spp1: ISO PMID:16047475 | disease progression, ISO PMID:35693827
- Sprtn: ISO from ClinVar; ISO from CTD PMID:25261934
- Src (src proto-oncogene, non-receptor tyrosine kinase): ISO from ClinVar | disease progression, ISO PMID:9581679
- Srebf1: ISO from ClinVar; ISO from CTD PMID:14563831
- Srebf2: ISO from ClinVar; ISO from CTD PMID:21147110
- Srf: ISO from ClinVar; ISO PMID:9570363
- Srpk2: ISO from ClinVar PMID:25741868
- Srpx (sushi-repeat-containing protein): ISO from CTD PMID:28284560
- Srsf1: ISO PMID:23633480
- Srsf2: IMP PMID:32372053 | disease progression, ISO PMID:29278882 | treatment, ISO PMID:28082404
- Ssxb5: ISO from CTD PMID:28284560
- St6gal1: IEP PMID:9331085
- Stab2: ISO from CTD PMID:28284560
- Stat1: ISO from ClinVar; ISO from CTD PMID:22488367
- Stat2: ISO from ClinVar PMID:25741868
- Stat3: IEP PMID:28100771; ISO from ClinVar PMID:25741868
- Stat4: ISO from CTD PMID:23242368 | susceptibility, ISO PMID:26745093
- Stat5a: ameliorates, IEP PMID:28100771
- Stat5b: ameliorates, ISO PMID:31485610 | exacerbates, ISO PMID:17047057
- Stc2: disease progression, ISO PMID:35693827
- Stim1: ISO PMID:23211538
- Sting1: ISO from ClinVar PMID:25741868
- Stmn1: ISO from CTD PMID:28284560 | disease progression, ISO PMID:28982915
- Surf1: ISO from ClinVar PMID:10443880
- Svil: ISO from ClinVar PMID:25741868
- Syne1 (spectrin repeat containing, nuclear envelope 1): ISO from ClinVar PMID:25741868
- Tacc3: ISO from ClinVar; ISO from CTD PMID:28284560
- Taf1: ISO from ClinVar PMID:25741868
- Tagln2 (transgelin 2): ISO from CTD PMID:21472284
- Taldo1: ISO from CTD PMID:19436114; ISO from ClinVar PMID:25741868
- Tatdn1: ISO from ClinVar; ISO from CTD PMID:21472284
- Tbx3 (T-box 3): IMP PMID:33577921 | ameliorates, ISO PMID:22811581; ISO PMID:26922018 | disease progression, ISO PMID:30578408 | severity, ISO PMID:29295731
- Tcf19: ISO from ClinVar; ISO from CTD PMID:28284560
- Tcim: ISO from CTD PMID:28284560
- Tcof1: ISO from ClinVar PMID:25741868
- Tedc2: ISO from CTD PMID:28284560
- Tek: ISO PMID:16951510
- Tep1: ISO from ClinVar | disease progression, ISO PMID:23907815 | susceptibility, ISO PMID:27305982
- Tert: ISO from CTD PMID:16651430; ISO PMID:20353272; ISO from ClinVar PMID:23000435; 1 more | disease progression, ISO PMID:23907815; ISO PMID:25123086; ISO PMID:26575952 | susceptibility, ISO PMID:25339005; ISO PMID:28416747 | treatment, ISO PMID:17175353
- Tet1: ISO PMID:23671639
- Tet2: ISO PMID:26366235 | ameliorates, ISO PMID:29331390; ISO PMID:33097695 | disease progression, ISO PMID:30070373 | severity, ISO PMID:29331390
- Tfpi2 (tissue factor pathway inhibitor 2): ISO from CTD PMID:17464989
- Tfr2: ISO from ClinVar PMID:25741868
- Tfrc: ISO PMID:16953838
- Tgfa: ISO from ClinVar; ISO from CTD PMID:15565109; ISO PMID:9060843
- Tgfb1: IEP PMID:28100771; ISO from CTD PMID:9029167
- Tgfb2: ISO from CTD PMID:33010264
- Tgfbr2: ISO PMID:14585397
- Tgm3: ISO from CTD PMID:28284560
- Th: ISO from CTD PMID:21472284
- Them4: ISO from CTD PMID:23392203
- Thy1: ISO from CTD PMID:28284560
- Ticrr: ISO from CTD PMID:28284560
- Timd4: ISO from ClinVar; ISO from CTD PMID:28284560
- Tk1: ISO from CTD PMID:28284560
- Tlr2: susceptibility, IMP PMID:22859216; ISO PMID:21500195; ISO PMID:27183918
- Tlr3: disease progression, ISO PMID:23197495
- Tlr4: ISO from ClinVar; ISO from CTD PMID:27022031; ISO PMID:28578348 | susceptibility, ISO PMID:21559380; ISO PMID:25179842
- Tlr7: ISO from ClinVar; ISO from CTD PMID:24990399
- Tlr9 (toll-like receptor 9): ISO PMID:18215354; ISO from CTD PMID:24990399 | treatment, ISO PMID:24452201
- Tmc1: ISO from ClinVar PMID:28492532
- Tmem237: ISO from ClinVar PMID:25741868
- Tmem67: ISO from ClinVar PMID:18327255
- Tmem70: ISO from ClinVar; ISO from CTD PMID:27914986
- Tmpo: ISO from ClinVar PMID:25741868
- Tnf: ISO PMID:26890368; ISO from CTD PMID:27022031 | disease progression, IEP PMID:26569409
- Tnfaip3: ISO PMID:29190981; ISO PMID:32015333 | ameliorates, ISO PMID:26538215 | sexual dimorphism, IMP PMID:27253414
- Tnfsf10: ISO from CTD PMID:17326159
- Tnfsf9: IDA PMID:17325342
- Tnik: disease progression, ISO PMID:25160513
- Tns2: ISO from ClinVar PMID:28492532
- Tonsl: ISO from ClinVar; ISO from CTD PMID:28284560
- Top2a: ISO from CTD PMID:28284560; ISO from ClinVar PMID:28492532
- Tor1aip1: ISO from ClinVar PMID:25741868
- Tpo: ISO from ClinVar PMID:25741868
- Tpp2 (tripeptidyl peptidase II): ISO from ClinVar PMID:25741868
- Tpx2: ISO from CTD PMID:28284560
- Traf7: ISO from ClinVar; ISO PMID:31730901 | treatment, ISO PMID:31730901
- Traip: ISO from CTD PMID:28284560
- Trappc9: ISO from ClinVar PMID:25741868
- Trim24: ISO from CTD PMID:18026104
- Trip13: ISO from CTD PMID:28284560
- Troap: ISO from CTD PMID:28284560
- Trp53: EXP from CTD PMID:16651430; IEP PMID:28100771; IEP PMID:7704023; 14 more | treatment, ISO PMID:33841550
- Trp73 (transformation related protein 73): ISO from ClinVar; ISO PMID:14760085; ISO PMID:19664633; 1 more | exacerbates, ISO PMID:27359056 | treatment, ISO PMID:25371988
- Tsc1: ISO from ClinVar; ISO from CTD PMID:21499249
- Tsc2: ISO from ClinVar | severity, IEP PMID:24119083
- Tslp: ISO from CTD PMID:28284560
- Tspy-ps (testis specific protein-Y encoded, pseudogene): ISO PMID:16106251
- Tst: ISO from CTD PMID:21472284
- Ttc36: ISO from CTD PMID:28284560
- Ttk: ISO from ClinVar; ISO from CTD PMID:28284560 | disease progression, ISO PMID:35693827
- Ttll5: ISO from ClinVar PMID:16199547
- Ttr: ISO from ClinVar; ISO PMID:16240287; ISO PMID:28876464 | disease progression, ISO PMID:29534342
- Tyms: ISO from CTD PMID:18019677 | susceptibility, ISO PMID:17659576
- Ubash3a: ISO from ClinVar PMID:25741868
- Ubd: ISO from CTD PMID:19363144
- Ube2c (ubiquitin-conjugating enzyme E2C): ISO from CTD PMID:28284560
- Ube2e2: ISO from ClinVar; ISO from CTD PMID:27914986
- Ube2t: ISO from CTD PMID:28284560
- Ubr1 (ubiquitin protein ligase E3 component n-recognin 1): ISO from ClinVar PMID:25741868
- Ubr4: ISO from ClinVar PMID:25741868
- Ubr5: ISO from ClinVar | treatment, IMP PMID:32087767
- Uchl1: ISO from ClinVar; ISO from CTD PMID:18666234
- Uhrf1: ISO from ClinVar; ISO from CTD PMID:28284560
- Umps (uridine monophosphate synthetase): ISO from CTD PMID:18230555
- Upb1: ISO from ClinVar PMID:15385443
- Uroc1: ISO from ClinVar; ISO from CTD PMID:28284560
- Ush1c (USH1 protein network component harmonin): ISO from ClinVar PMID:24033266
- Usp18: ISO from ClinVar PMID:25741868
- Usp2: ISO from CTD PMID:21147110
- Usp4: ISO from ClinVar; ISO from CTD PMID:35841383
- Vasn: ISO from CTD PMID:25826090
- Vav1: ISO PMID:2064726
- Vcam1: ISO from CTD PMID:22922871
- Vdr: ISO from ClinVar PMID:25741868; ISO PMID:29432829 | susceptibility, ISO PMID:20572305; ISO PMID:25541958
- Vegfa: ISO from ClinVar; ISO PMID:18544126; ISO PMID:27338800; 1 more | disease progression, ISO PMID:16835748 | susceptibility, ISO PMID:24445728 | treatment, IMP PMID:18392108; ISO PMID:25999787; ISO PMID:26930285; 1 more
- Vegfc: ISO PMID:18544126
- Vhl: disease progression, ISO PMID:31321740
- Vipr1: ISO from CTD PMID:28284560
- Vmn2r17: ISO from ClinVar PMID:16199547
- Vps13b: ISO from ClinVar PMID:16648375
- Vps13c: ISO from ClinVar PMID:25741868
- Vps33a: ISO from ClinVar PMID:25741868
- Vps33b: ISO from ClinVar PMID:25741868
- Vps45: ISO from ClinVar PMID:25741868
- Vsig4: ISO from CTD PMID:28284560
- Washc5: ISO from ClinVar PMID:25741868
- Wdfy3: ISO from ClinVar PMID:25741868
- Wdr36: ISO from ClinVar PMID:25741868
- Wdr62: ISO from CTD PMID:28284560
- Wdr76: ISO from CTD PMID:28284560
- Wfs1: ISO from ClinVar PMID:12955714
- Whrn: ISO from ClinVar PMID:25741868
- Wnt2: susceptibility, ISO PMID:28328801
- Wrap53 (WD repeat containing, antisense to Trp53): ISO PMID:26551349
- Wrn: ISO from ClinVar PMID:10069711
- Xdh: ISO PMID:179860; ISO from ClinVar PMID:25741868
- Xpo1: ameliorates, ISO PMID:25030088 | exacerbates, ISO PMID:31371628 | treatment, ISO PMID:27013579
- Xpo5: severity, ISO PMID:24676133
- Xrcc1 (X-ray repair complementing 1): ISO from GAD PMID:15118671 | disease progression, ISO PMID:28927037 | severity, ISO PMID:23534753; ISO PMID:26918371; ISO PMID:32334466 | susceptibility, ISO PMID:14519756; ISO PMID:19194663; ISO PMID:22502666; 10 more
- Yap1: ISO from CTD PMID:29698666
- Yars1: ISO from ClinVar PMID:28492532
- Ythdf2: ISO from CTD PMID:28104805
- Ywhaz: ISO from ClinVar | severity, ISO PMID:27811373
- Zap70: ISO from ClinVar PMID:28492532
- Zc3h12d: ISO from CTD PMID:34545456
- Zfhx3: ISO from ClinVar | disease progression, ISO PMID:20534899 | severity, ISO PMID:32277050
- Zfp36: ISO from CTD PMID:28284560
- Zfp612: ISO from ClinVar; ISO from CTD PMID:21965783
- Zfpm2 (zinc finger protein, multitype 2): ISO from ClinVar PMID:25741868
- Zfyve26: ISO from ClinVar PMID:25741868
- Zfyve27: ISO from ClinVar PMID:16826525
- Zic2: ISO from CTD PMID:28284560
- Zic4: ISO from CTD PMID:28284560
- Zic5: ISO from CTD PMID:28284560
- Zwint: ISO from ClinVar; ISO from CTD PMID:28284560

Genes annotated directly: IAGP from MouseDO; ISO from ClinVar (4):
Cdkn1a, Mcm9, Sart1, Uaca

Genes annotated directly: IAGP from MouseDO (5):
Nfe2l1, Txnip, Plau, Krt18, Sav1

Genes annotated directly: ISO from ClinVar (3984):
Thop1, Ankmy1, Anp32e, Pole2, Armc10, Atp13a2, Usp25, Ace2, Cntln, Traf6, Gpn1, Prom2, Zfp809, Smchd1, Rpp30, Cstf3, Tmem218, Muc20, Ldah, Catsperb, Eif4e2, Ralgapa2, Tdrd3, Reck, Rab5c,
Hbp1, Abcb5, Glyatl3, Bcl9l, Col4a6, Tcaf1, Zc3h12c, Ndufaf6, Kdm5a, Rai14, C87436, Hipk1, Kirrel1, Fry, Ankrd55, Elp5, Mllt1, Tex10, Tbx19, Tm9sf3, Hdac3, Samd4b, Apob, Dcdc5, Zranb3,
Rin2, Ddah2, Zfp445, Taf1b, Map7d1, Zfyve9, Sqor, Srms, Zan, Per3, Cxcr2, Rbm18, Zfp800, Krt8, Noct, Mthfd2l, Ube2d3, Cers4, Ppfia2, Bmp5, Gpatch2, Tpra1, BC016579, Uck2, Csgalnact2,
Ehmt1, Hacl1, Capn2, Rrp15, Yipf7, Arhgap33, Plaur, Cldn19, Actr8, Slc37a2, Ints1, Rnf121, Bdh2, Washc4, Abitram, Synj2, Actr1a, Gabrg3, Wdr3, Iqce, Paip1, Cyp2c52-ps, Aldh1l1, Elk1, Ap1b1,
Timm23, Arhgap22, Pip5k1a, Cenpc1, Cfap45, Slc7a2, Wdr17, Ddx1, Arfgef1, Pibf1, Pogz, Actl6a, Farsa, Sumf2, Slc52a2, Prpf39, Trappc12, 2310057M21Rik, Klhl3, Atg4c, Hmcn1, Fam13b, Ndrg1, Psmd13, Lnpk,
Sult2a1, Grhl1, Mkrn2, Riox2, Ripor3, Btnl1, Edaradd, Gemin8, Spcs1, Creb3l4, Arhgef16, Jmjd1c, Dnmbp, Isoc1, Adh1, Cfi, Rpl22, Pxn, Clasrp, Hexb, Hpf1, Hlcs, Usp38, Cdk17, Plxnb2,
Wdr47, Lipg, Vdac1, Dgka, Dnajc24, Cep192, Tmem45a, Smc5, Ube2z, Nvl, Btla, Edil3, Slc39a4, Cptp, Pik3r4, Nat10, Gm17087, Gorasp2, Hectd1, Gba1, Usp49, Flt3l, Mettl8, Llgl1, Bri3,
Pou5f1, Col22a1, Lmbrd2, Pigk, Mroh6, Ttc19, Gucy1a1, Prrc2c, Gfpt2, Cnot8, Ube4a, Cpne2, Acaa1b, Osbpl3, Gon4l, Ppp2r3c, Tlk1, Adprhl1, Trim2, Ints15, Bin1, Cyth2, Vmp1, Pfdn2, Tnpo1,
Prodh2, Brpf1, Baz1b, Antxr2, Zfp7, Itpripl2, Lin54, Dcxr, Fus, Gle1, Smyd3, Ltbp2, Dner, Adar, Rabl3, Kif9, Lsm2, Col11a1, Mtmr11, Ipo8, Mindy3, Nudt7, Fam151b, Sh3tc1, Ints6,
Elmod2, Ptprn, Rdh8, Slc34a1, F7, Ncoa1, Poc5, Nat8, Manbal, Acr, Mfsd11, Il12rb2, Pwwp2a, Gcc2, Dpp7, Fcamr, Zcchc17, Ntaq1, Arhgef11, Chlsn, Aire, Man1a, Cdc14b, Tmem184a, Cnot3,
Pop4, Krt7, Prrc2a, Psma5, Adcy8, Ezr, Cand2, Nol7, BC034090, Pstpip2, H2-T25, Eif2ak4, Bard1, Ttc13, Sbf1, Ppp1r42, Ganc, Epha2, Snx2, Rnf168, Phf3, Trim31, Gpi1, Gtf2h5, Tomm20,
Tnks2, Celsr2, Fbxo42, Kif13a, Scaf8, Dhx35, Habp4, Fh1, Txnrd1, Eif4a2, Astl, Sec63, Get4, Klrc3, Dkc1, Gcm1, Brcc3, Enpp5, Rapgef2, Mcm3, Sgsm3, Tdp2, Rusf1, Cxcl13, Lsm1,
Selenop, Ephb3, Il1rl2, Ctdsp1, Ofd1, Chuk, Sun1, Cryaa, Urm1, Cmya5, Ptprn2, Poli, Ankrd35, Faf1, Ahnak, Lrig1, Rhbdd2, Trpc3, Slc30a5, Fundc2, Tmbim6, Desi2, Col16a1, Nabp2, Ambp,
Rundc1, Hdhd5, Spef2, Eme1, Tbc1d32, Impdh1, Smtnl1, Tada1, E4f1, Btaf1, Slc19a3, Nasp, Gas2l1, Cul9, Slc4a10, Nsmaf, Lbr, Khk, Ptgfrn, 6820408C15Rik, Ndc1, Cspp1, Duox1, Arfgef3, Heg1,
Ddx18, Slc12a8, Zdhhc15, Cenpi, Bptf, Upf3b, Clu, Panx3, Ca1, Ndufc1, Prkacb, Rfc5, Neo1, Ewsr1, Sart3, Fam177b, Pex7, Nedd9, Igsf9, Cenatac, Hspa8, Akr1e1, Arhgap29, Zfp276, Mybl1,
Pdzd2, Taf4b, Ethe1, Msc, Coro1b, Ltv1, Amdhd1, Dck, Rhoa, Ttc7, Capn11, Casz1, Fbxl2, Marchf6, Prune2, Prss12, Sf3a2, Inpp1, Echdc2, Mgst1, Ctsh, Lonp1, Gorab, Mical2, Tax1bp1,
Aph1b, Nup107, Cttn, Arl4a, Ada, Tmem161b, Txn2, Ralgps2, Rcor3, Pfdn5, Zfp11, Enpp7, Ppargc1a, Cblc, Gabpb2, Firrm, Bltp3b, Sgtb, Chchd7, Ptpn1, Mrc2, Pag1, Septin14, Kctd18, Fbxl5,
Usp36, Rpl24, Pbx1, Shkbp1, Lcp2, Scamp4, Csf1, Fam131a, Ddhd2, Vezt, Urod, Shtn1, Fra10ac1, Brms1, Psmf1, Per2, Cyfip2, Tnks, Chp1, Rnf111, Gse1, Commd10, Man2b1, Fubp3, Cpsf4l,
Vps35l, Gbe1, Tcf7, Gadd45g, Mtcl3, Dock10, Cftr, Vps13a, Uqcrc1, Qser1, Fam3b, Rnf24, Rbms3, Tsacc, Ero1b, Nr3c1, Akt3, Hmbs, Ccdc112, Crct1, Enox2, Aldh9a1, Phf10, Phaf1, Vcpip1,
Ptprk, Glyat, Gpatch3, Phf20, Slc30a6, Csnk1g2, Adcyap1, Trank1, Vapa, Hhat, Cars1, Nr1h3, Parp3, Nek4, Bcam, Gfus, Larp1, Nrbp1, Polr3f, Etv3, Phf12, Dgkq, Lrrc43, Rfpl4, Col24a1,
Cenpx, Top3b, Atg12, Trp53i11, Sec23ip, Txnl1, Zmym1, Plrg1, Cpne5, Helq, Sub1, Tesk2, 2310009B15Rik, Itgb3, Pcnx3, Snd1, Helz2, Dmxl1, Polr1c, Tgm2, Dimt1, Ano7, Zfp623, Epm2a, Abca5,
Yju2, Cwc22, Myom2, Galt, Lilrb4b, Atp2c2, Retsat, Pi4k2b, Zfc3h1, Homer2, Siglec1, Isg20l2, Hsd17b4, Haao, Klhdc9, Mis18bp1, Fggy, Wasf1, Irag1, Tmem33, Hip1, Hnrnpu, Sorbs2, Clip1, Trpm8,
Slc66a1, Selenbp1, Sec22c, Ocrl, Cish, Ranbp2, Knl1, Mnx1, Pisd, Prcp, Rbbp4, Plekhm3, Serpinf2, Dzip3, Rad17, Creld2, Nckap1, Fam3a, Atp11c, Fam20c, Thumpd2, Myg1, Tafa4, Mapkbp1, Ahr,
Ppp4r3b, Rpusd3, Sap18, Nucb2, Uimc1, Mrgbp, Dnah14, Camk2d, Hint1, Ncf2, Pum3, Plekha5, Pkn3, Cpvl, Efr3b, Art3, Dst, Pdcd7, Megf6, Vps36, Slc67a1, Dnajc4, Exosc7, Eef1d, Ldhb,
Trim40, Cdk18, Zc3h13, Shoc2, Zfand1, Emc2, Igsf8, Slc4a9, Ncbp1, 2300009A05Rik, Tmed10, Unc5d, Ncor2, Il4ra, Trerf1, Tnc, Selenon, Crnkl1, Ak2, Cchcr1, E2f6, Sppl2b, 4930523C07Rik, Hk3, Epc2,
Nsa2, Tmc6, Slc23a3, Shprh, Inava, Guf1, Med25, Zmym2, Metap1, Epg5, Jcad, Ppp2r1b, C2cd2, Adamts6, Kansl3, Yipf3, Tmprss11e, Decr1, Ptger3, Sash1, Smpd4, Wdr74, Ids, Spidr, Renbp,
Man2b2, Mdm4, Xpot, Fmnl3, Eif4b, Nme7, Htra3, Matn2, Polr3gl, Trmt2a, F13b, Arl6, Il3ra, Tbrg4, Pspc1, Gart, Stip1, Sema5a, Kazn, Ubap2, Atxn2, Fnbp1, Ifitm2, Nucleolin, Espn,
Rarres2, Mettl22, Slc6a9, Fbh1, Mrps15, Entrep1, Phc2, Rad51ap1, 1110059E24Rik, Rrp1, Fsip1, Mlst8, Top6bl, Babam2, Tarbp2, Micu3, Eif2b5, Slc45a1, Ddx51, Sf3b2, Atoh8, Qdpr, Slc47a2, Dcbld1, Rchy1,
Lemd2, Folh1, Slf2, Vars2, Adipor1, Huwe1, Kif26b, Ripk1, Rgs3, Map3k5, Prdx5, Dpy19l4, Banp, Rps2, Lipa, Kat2a, LTO1, Noc3l, Zbtb7b, Vdac3, Slc35f2, Lrrc47, Cep112, Pde11a, Il2ra,
Pex14, Adhfe1, Atosa, Ssh3, Atg2b, Larp4, Trmt6, Chrdl2, Prkx, Gria1, Gpaa1, Acbd3, Cks2, Eif5, H2-M3, Eloc, Dstyk, Cfb, Chrm3, Atp6v0a1, Nsmce4a, Gtf3a, Rps6kb2, Snapc3, Sec14l4

Disease: hepatocellular carcinoma
A liver carcinoma that has material basis in undifferentiated hepatocytes and located in the liver.
Identifier: DOID:684
Synonyms: adult liver cancer; adult liver cancers; HCC; hepatocellular cancer; hepatocellular cancers; hepatocellular carcinomas
Parent terms: is a adenocarcinoma; is a liver carcinoma
Child terms with annotated genes: childhood hepatocellular carcinoma (1); Ruijs-Aalfs syndrome (1); fibrolamellar carcinoma (4); hepatocellular clear cell carcinoma (5); aflatoxins-related hepatocellular carcinoma (2); Hepatoblastoma Caused By Somatic Mutation (2)
